Phascogale tapoatafa: curated Gene Ontology annotations
Source: UniProt-GOA
Evidence codes: ISS sequence or structural similarity

mitochondrial inner membrane (cellular component, GO:0005743)
- MT-CYB (Cytochrome b): located in, ISS
- MT-ND4L (NADH-ubiquinone oxidoreductase chain 4L): located in, ISS

respiratory chain complex I (cellular component, GO:0045271)
- MT-ND4L: part of, ISS

NADH dehydrogenase (ubiquinone) activity (molecular function, GO:0008137)
- MT-ND4L: enables, ISS
